Gene set: PMC3943226 F1
Species: Homo sapiens
Database: Enrichr library PFOCR Pathways 2023
Study: PMC3943226
Set type: genes read from a pathway figure of a published paper
Resource: https://pfocr.wikipathways.org/

Genes (9):
- ENDOG (endonuclease G)
- CAD (carbamoyl-phosphate synthetase 2, aspartate transcarbamylase, and dihydroorotase)
- TNF (tumor necrosis factor)
- DIABLO (diablo IAP-binding mitochondrial protein)
- ROCK1 (Rho associated coiled-coil containing protein kinase 1)
- BCL2 (BCL2 apoptosis regulator)
- BAX (BCL2 associated X, apoptosis regulator)
- BID (BH3 interacting domain death agonist)
- BIRC6 (baculoviral IAP repeat containing 6)
